Organism: Mus musculus
Source: miEAA, miRWalk GO mature

microRNAs (36):
mmu-let-7b-5p mmu-miR-106b-5p mmu-miR-124-3p mmu-miR-126a-3p mmu-miR-126a-5p mmu-miR-134-5p mmu-miR-145a-5p mmu-miR-146a-5p mmu-miR-15a-5p mmu-miR-17-5p mmu-miR-181b-5p mmu-miR-18a-5p mmu-miR-19b-3p mmu-miR-20a-5p mmu-miR-218-5p mmu-miR-219a-5p mmu-miR-21a-5p mmu-miR-223-3p mmu-miR-23b-3p mmu-miR-24-3p mmu-miR-26a-5p mmu-miR-27a-3p mmu-miR-27b-3p mmu-miR-30e-5p mmu-miR-34a-5p
mmu-miR-34b-5p mmu-miR-3960 mmu-miR-425-5p mmu-miR-455-3p mmu-miR-470-5p mmu-miR-495-3p mmu-miR-503-5p mmu-miR-541-5p mmu-miR-758-3p mmu-miR-7b-5p mmu-miR-9-5p

microRNA set: GO0045165 cell fate commitment
